Organism: Homo sapiens
Source: Enrichr library COVID-19 Related Gene Sets 2021
Set type: gene sets from coronavirus studies: infection signatures, host interactors and screen hits
Resource: https://maayanlab.cloud/covid19/

Genes (340):
ACE2, ACP5, ACY3, ADAM12, ADAM7, ADAMTS8, ADD2, ADM, AIM2, ALOX5AP, AMPH, ANGPTL4, ANKRD34A, APOBEC3A, ARL4D, ARSI, ASPG, ATF3, B3GNT6, BATF2, BCL2L15, BEST1, BHLHE40, BMP10, BST2,
C1R, C1S, C4B, CA1, CALHM1, CAPN14, CATSPERB, CCDC116, CCR8, CCSER1, CD207, CD38, CD55, CD68, CD84, CDH19, CELF5, CFB, CHI3L1, CHRNB3, CIMAP1A, CLCNKB, CLDN10, COL25A1, CORIN,
CPNE4, CR1, CSF3, CSF3R, CSRNP1, CUX2, CXCL1, CXCL10, CXCL11, CXCL13, CXCL2, CXCL3, CXCL8, CXCL9, DDIT4, DDN, DDX60, DDX60L, DEFB106B, DEFB123, DHX58, DMBT1, DMBX1, DTX3L, DUOX2,
DUSP1, DUSP5, DUSP6, EDN1, EDN2, EGR1, EGR2, EGR3, EIF2AK2, ELAVL2, ENTPD8, ENTREP2, EPSTI1, EREG, ERVV-1, ETV7, EVI2B, EXD1, F13A1, FADS2, FAM20A, FAM228A, FATE1, FBXO39, FERD3L,
FGFBP1, FOS, FOSB, FOSL1, FRG2, GABRR1, GADD45B, GAL3ST1, GBP1, GBP5, GDF15, GFRA4, GMPR, GNG2, GPRC6A, GREM2, GRIN3A, GSC, HBEGF, HERC5, HERC6, HHIP, HLA-A, HLA-B, HLA-E,
HLA-F, HLA-G, HS3ST3B1, HSD11B1, HSH2D, HSPA6, HTR2B, HTR3E, IDO1, IER2, IER3, IFI27, IFI35, IFI44, IFI44L, IFI6, IFIH1, IFIT1, IFIT2, IFIT3, IFIT5, IFITM1, IFITM2, IFITM3, IFNB1,
IFNL1, IFNL2, IFNL3, IL21R, IL33R, IL6, INSM2, IRF7, IRF9, IRX6, ISG15, ISG20, JUN, JUNB, KCNH4, KCNK16, KIF5A, KLF6, KLHDC7B, KLHL14, KLRC1, KRT24, KRT6B, KRT74, KRT76,
KRTAP12-1, LAG3, LAMP3, LAP3, LAX1, LCN1, LEMD1, LENEP, LGALS9, LGI3, LOX, LRRC31, LY6E, MAFF, MASP2, MAST1, MDK, MFGE8, MMD2, MMP1, MMP3, MROH2A, MSMO1, MUC13, MUC5B,
MX1, MX2, MYH7, NCOA7, NEU2, NFE2, NHLH2, NKD1, NMI, NMUR2, NPFFR2, NR4A1, NRXN2, NT5C3A, NXNL1, OAS1, OAS2, OAS3, OASL, OBP2B, OLFM1, OLFML3, OR1D2, OR2F1, OR2H2,
OR2M2, OR51E2, OR6K2, OR8H1, P2RY6, PADI4, PAEP, PAG1, PARP12, PARP14, PARP9, PCP4, PDE1B, PER1, PGLYRP2, PIANP, PLA2G4F, PLSCR1, PNCK, PNPLA5, PNPT1, POLR1A, PPBP, PPM1K, PRAM1,
PRAMEF1, PRTN3, PSMB9, PTGS2, PTHLH, PTPN22, PTPN7, PTPRH, PTPRR, RARRES1, RASD1, RASGRP3, REG3A, REXO1, RGR, RGS1, RHBDL3, RIGI, RNF213, RSAD2, RTP4, RXFP4, S100A5, S100P, S100Z,
SAA1, SAA2, SAMD9, SAMD9L, SCP2D1, SERPINA9, SERPING1, SFTA2, SH2D6, SH3TC2, SLC15A3, SLC17A9, SLC26A4, SLC4A4, SLC6A13, SLC6A14, SLC6A5, SLC8A2, SMAD6, SMCO3, SMCP, SNTG2, SOCS3, SP110, SPDYA,
SPRR1B, SPRR2D, SPRR3, STAB1, STAT1, STMN4, SV2C, TAGAP, TAL1, TAP1, TBX10, TF, TGM1, TGM4, THEMIS2, TLR2, TLX1, TMC2, TMEM140, TMEM200A, TMEM72, TMPRSS11B, TNFRSF8, TNFSF13B, TOR1B,
TRIM14, TRIM15, TRIM21, TRIM22, TRIM49, TYMP, UBE2L6, USP18, VNN3P, XAF1, ZBP1, ZC3H12A, ZFP36, ZFP42, ZNF454

Set: SARS perturbation; 386 Up Genes from GEN3VA; Human airway epithelium (HAE) cells; Accession: GSE47961 Platform: GPL6480; Entry 6
Study: GSE47961
